negative regulation of cellular senescence
Bos taurus, Gene Ontology annotations

Any process that stops, prevents or reduces the frequency, rate or extent of cellular senescence.

Identifier: GO:2000773
Parent terms: is a negative regulation of cellular process; is a regulation of cellular senescence
Regulates: negatively regulates cellular senescence
Aspect: biological process
Evidence codes: IEA electronic annotation; ISS sequence or structural similarity

Genes annotated directly (2):
- YBX1 (Y-box binding protein 1): involved in, ISS
- SLC6A6 (solute carrier family 6 member 6): involved in, IEA; ISS

Genes annotated directly: involved in, IEA (9):
FBXO5 FZR1 RBL1 SIRT1 SIRT6 TBX2 TERT TWIST1 WNT1
